# RSC-type complex

Organism: Macaca mulatta
Source: Gene Ontology annotations
Aspect: cellular component
Evidence codes: IBA biological aspect of ancestor; IEA electronic annotation

A SWI/SNF-type complex that contains a bromodomain containing-protein, such as yeast Rsc1 or Rsc4 or mammalian PB1/BAF180. The RSC complex is generally recruited to RNA polymerase III promoters and is specifically recruited to RNA polymerase II promoters by transcriptional activators and repressors; it is also involved in non-homologous end joining.

Genes annotated directly (2):
- PBRM1 (polybromo 1): part of, IBA; IEA
- SMARCA2 (SWI/SNF related, matrix associated, actin dependent regulator of chromatin, subfamily a, member 2): part of, IEA

Identifier: GO:0016586
Synonyms: PBAF complex; Polybromo- and BAF containing complex; SWI/SNF complex B
Parent terms: is a SWI/SNF superfamily-type complex
